Relations of Homo sapiens EIF3M in curated interaction databases, through Pathway Commons

EIF3M interacts with AARS1 (HPRD) [PMID 16263121]; ABCE1 (BioGRID) [PMID 35271311]; ABI3 (IntAct/BioGRID) [PMID 32296183]; ACTB (IntAct) [PMID 15047060]; ACTG1 (HPRD) [PMID 16263121]; ACTN1 (HPRD) [PMID 16263121]; ACTR6 (IntAct) [PMID 17353931]; AHCY (IntAct) [PMID 28877994]; AHCYL1 (BioGRID) [PMID 26344197]; ALDOA (HPRD) [PMID 16263121]; ANGEL1 (BioGRID) [PMID 24981860]; ANKHD1 (BioGRID) [PMID 35831314]; ANLN (BioGRID) [PMID 31586073]; ANXA1 (IntAct) [PMID 15047060]; ANXA2 (IntAct) [PMID 15047060]; ANXA6 (IntAct) [PMID 15047060]; APP (BioGRID) [PMID 21832049]; ATF1 (BioGRID) [PMID 35271311]; ATG16L1 (BioGRID) [PMID 30196744]; ATP5F1A (IntAct) [PMID 15047060]; AURKB (IntAct/BioGRID) [PMID 32707033]; BIRC3 (BioGRID) [PMID 30948266]; BMI1 (IntAct/BioGRID) [PMID 34316702]; BRCA1 (BioGRID) [PMID 26831064]; BRD4 (BioGRID) [PMID 32416067].
EIF3M interacts with CALD1 (BioGRID) [PMID 35271311]; CALM1 (BioGRID) [PMID 35271311]; CALM2 (BioGRID) [PMID 35271311]; CALM3 (BioGRID) [PMID 35271311]; CAPRIN1 (BioGRID) [PMID 35271311]; CAPZB (BioGRID) [PMID 35271311]; CCNF (BioGRID) [PMID 36114006]; CD247 (IntAct) [PMID 24502978]; CD4 (IntAct) [PMID 15047060]; CD74 (IntAct/BioGRID) [PMID 30833792]; CFDP1 (BioGRID) [PMID 35831314]; CFTR (IntAct/BioGRID) [PMID 26618866, 36012204]; CHMP4C (BioGRID) [PMID 31586073]; CIAO2B (BioGRID) [PMID 23891004]; CIT (BioGRID) [PMID 31586073]; CMTR1 (BioGRID) [PMID 30320910]; COPS4 (BioGRID) [PMID 26344197]; CSNK2A1 (BioGRID) [PMID 35271311, 36736316]; CSNK2A2 (IntAct/BioGRID) [PMID 32707033, 36736316]; CSNK2A3 (BioGRID) [PMID 36736316]; CTCF (BioGRID) [PMID 35271311]; CTTN (IntAct) [PMID 28877994]; CUL7 (BioGRID) [PMID 31343991]; CYLD (BioGRID) [PMID 27591049]; DDX21 (BioGRID) [PMID 35271311].
EIF3M interacts with DDX3X (IntAct/BioGRID) [PMID 15047060, 35831314]; DDX5 (IntAct) [PMID 15047060]; DDX6 (BioGRID) [PMID 35271311]; DDX60 (IntAct/BioGRID) [PMID 30833792]; DHRS2 (IntAct) [PMID 15047060]; DLD (IntAct/BioGRID) [PMID 29128334]; DOK2 (IntAct/BioGRID) [PMID 31980649]; DRG1 (BioGRID) [PMID 35271311]; ECT2 (BioGRID) [PMID 31586073]; EEF1B2 (IntAct) [PMID 15047060]; EEF2 (HPRD) [PMID 16263121]; EFTUD2 (BioGRID) [PMID 28515276]; EGFR (BioGRID) [PMID 24797263]; EIF1B (IntAct/BioGRID) [PMID 17353931]; EIF2S3 (BioGRID) [PMID 35271311]; EIF3A (IntAct/DIP/BioGRID) [PMID 17353931, 17403899, 18599441, 22939629, 23623729, 24981860 and 5 more]; EIF3B (IntAct/DIP/BioGRID) [PMID 15047060, 17403899, 18599441, 22939629, 24981860, 26186194 and 5 more]; EIF3C (IntAct/DIP/BioGRID) [PMID 15047060, 17403899, 18599441, 22939629, 23623729, 24981860 and 5 more]; EIF3CL (IntAct/BioGRID) [PMID 26186194, 26344197, 28514442, 33961781, 35271311]; EIF3D (IntAct/DIP/BioGRID) [PMID 15047060, 17403899, 18599441, 22190034, 22939629, 23623729 and 6 more]; EIF3E (IntAct/DIP/BioGRID) [PMID 15047060, 17403899, 18599441, 22939629, 23623729, 24981860 and 7 more]; EIF3F (IntAct/DIP/BioGRID/HPRD) [PMID 16169070, 17403899, 18599441, 19615732, 19748344, 22863883 and 11 more]; EIF3G (IntAct/DIP/BioGRID) [PMID 17403899, 18599441, 22939629, 24981860, 26186194, 28514442 and 3 more]; EIF3H (IntAct/DIP/BioGRID/HPRD) [PMID 16263121, 17403899, 18599441, 19615732, 19748344, 22939629 and 9 more]; EIF3I (IntAct/DIP/BioGRID) [PMID 15047060, 17403899, 18599441, 22939629, 24981860, 26186194 and 4 more].
EIF3M interacts with EIF3J (IntAct/DIP/BioGRID) [PMID 17403899, 18599441, 23623729, 35831314]; EIF3K (IntAct/DIP/BioGRID) [PMID 15047060, 17403899, 18599441, 22939629, 23623729, 24981860 and 6 more]; EIF3L (IntAct/DIP/BioGRID) [PMID 17403899, 18599441, 22939629, 23623729, 24981860, 26186194 and 5 more]; EIF4A1 (IntAct/BioGRID) [PMID 28514442, 33961781]; EIF4A2 (IntAct/BioGRID) [PMID 15047060, 17353931, 24981860, 29395067]; EIF4B (BioGRID) [PMID 29228324]; EIF4E (IntAct/BioGRID) [PMID 24981860]; EIF4EBP1 (BioGRID) [PMID 24981860]; EIF4EBP2 (BioGRID) [PMID 24981860]; EIF4ENIF1 (BioGRID) [PMID 24981860]; EIF4G1 (BioGRID) [PMID 24248602, 24981860]; EIF4G3 (BioGRID) [PMID 24981860]; EIF5 (BioGRID) [PMID 35271311]; ELAVL1 (BioGRID) [PMID 29931370]; ENO1 (IntAct) [PMID 15047060]; EP300 (BioGRID) [PMID 33742100]; ESR1 (IntAct/BioGRID) [PMID 31527615]; ESR2 (BioGRID) [PMID 29509190]; EXOSC10 (BIND/IntAct/BioGRID/HPRD) [PMID 15231747]; FARSB (IntAct) [PMID 15047060]; FASN (HPRD) [PMID 16263121]; FBXO32 (BioGRID) [PMID 33462405]; FLNA (HPRD) [PMID 16263121]; FUS (BioGRID) [PMID 35271311]; FZR1 (BioGRID) [PMID 33306668].
EIF3M interacts with G3BP1 (BioGRID) [PMID 26777405]; G3BP2 (BioGRID) [PMID 35271311]; GAPDH (IntAct/HPRD) [PMID 15047060, 16263121]; GBF1 (BioGRID) [PMID 31519766]; GH1 (IntAct) [PMID 17353931]; GNAI2 (IntAct/HPRD) [PMID 15047060, 16263121]; GPBP1L1 (IntAct/BioGRID) [PMID 28514442, 33961781]; GSPT1 (BioGRID) [PMID 35271311]; GSTA5 (BioGRID) [PMID 33961781]; H2BC10 (IntAct) [PMID 15047060]; H2BC4 (IntAct) [PMID 15047060]; H2BC6 (IntAct) [PMID 15047060]; H2BC7 (IntAct) [PMID 15047060]; H2BC8 (IntAct) [PMID 15047060]; HERC2 (IntAct/BioGRID) [PMID 25476789, 29426014, 30279242]; HEXIM1 (BioGRID) [PMID 29845934]; HMG20A (BioGRID) [PMID 35831314]; HMGB2 (BioGRID) [PMID 35271311]; HNRNPA1 (IntAct) [PMID 15047060]; HNRNPA2B1 (IntAct) [PMID 15047060]; HNRNPD (IntAct) [PMID 15047060]; HNRNPH1 (IntAct) [PMID 15047060]; HNRNPL (BioGRID) [PMID 28611215]; HSP90AA1 (IntAct) [PMID 15047060]; HSP90AB1 (IntAct/HPRD) [PMID 15047060, 16263121].
EIF3M interacts with HSPA1A (HPRD) [PMID 16263121]; HSPA1B (HPRD) [PMID 16263121]; HSPA8 (IntAct/BioGRID) [PMID 15047060, 32687490]; HSPB1 (IntAct/BioGRID) [PMID 25277244]; HSPD1 (IntAct) [PMID 15047060]; HSPH1 (HPRD) [PMID 16263121]; HUWE1 (BioGRID) [PMID 25147182]; IARS2 (HPRD) [PMID 16263121]; IKBKE (IntAct) [PMID 17353931]; ILF3 (BioGRID) [PMID 35271311]; JUN (IntAct) [PMID 25609649]; KCNJ2 (BioGRID) [PMID 29549164]; KPNB1 (IntAct) [PMID 15047060]; L1TD1 (IntAct) [PMID 25702638]; LARP7 (BioGRID) [PMID 29845934]; LCK (IntAct) [PMID 15047060]; LDHA (HPRD) [PMID 16263121]; LRPPRC (IntAct) [PMID 15047060]; LRRK2 (IntAct) [PMID 31046837]; MAPRE1 (BioGRID) [PMID 35271311]; MAPT (IntAct) [PMID 35063084]; MDH1 (HPRD) [PMID 16263121]; MED4 (IntAct/BioGRID) [PMID 25281560]; MEPCE (BioGRID) [PMID 29845934]; METAP2 (BioGRID) [PMID 35271311].
EIF3M interacts with METTL3 (BioGRID) [PMID 30232453]; MIB1 (BioGRID) [PMID 31462741]; MME (IntAct) [PMID 15047060]; MMS19 (BioGRID) [PMID 22678362]; MTHFD1 (HPRD) [PMID 16263121]; MYC (BioGRID) [PMID 29467282, 35013218, 36424410]; MYG1 (HPRD) [PMID 16263121]; MYH9 (HPRD) [PMID 16263121]; MYL12A (IntAct) [PMID 15047060]; MYL6 (IntAct) [PMID 15047060]; NANS (HPRD) [PMID 16263121]; NAP1L1 (BioGRID) [PMID 35831314]; NAP1L4 (BioGRID) [PMID 35831314]; NAPA (IntAct) [PMID 28877994]; NAPG (IntAct) [PMID 28877994]; NCL (IntAct) [PMID 15047060]; NF2 (BioGRID) [PMID 26549023]; NME2 (IntAct) [PMID 17353931]; NPM1 (IntAct/BioGRID) [PMID 15047060, 23402259, 35271311, 35831314]; NR2C2 (BioGRID) [PMID 30463901]; NTRK1 (BioGRID) [PMID 25921289]; NUMA1 (HPRD) [PMID 16263121]; ODF2 (IntAct) [PMID 35709258]; OPTN (BioGRID) [PMID 33545068]; PGK1 (HPRD) [PMID 16263121].
EIF3M interacts with PHB1 (IntAct) [PMID 15047060]; PHGDH (IntAct) [PMID 28877994]; PKM (HPRD) [PMID 16263121]; PLEKHA4 (BioGRID) [PMID 31091453]; PLEKHA7 (IntAct) [PMID 28877994]; PNMA2 (BioGRID) [PMID 33961781]; PRKAB1 (IntAct) [PMID 17353931]; PRKDC (HPRD) [PMID 16263121]; PRKN (BioGRID) [PMID 35256949]; PRNP (BioGRID) [PMID 36543142]; PRPF8 (BioGRID) [PMID 28515276]; PSAT1 (HPRD) [PMID 16263121]; PSD4 (BioGRID) [PMID 33961781]; PSMB5 (HPRD) [PMID 16263121]; PSMD12 (IntAct/BioGRID) [PMID 28514442, 33961781, 35271311]; PSPC1 (BioGRID) [PMID 35271311]; PTP4A1 (BioGRID) [PMID 27432908]; RAB27A (IntAct/BioGRID) [PMID 30833792]; RAB5A (IntAct/BioGRID) [PMID 31980649]; RACK1 (IntAct/BioGRID) [PMID 15047060, 35271311]; RAF1 (IntAct) [PMID 37045861]; RAN (IntAct) [PMID 15047060]; RARA (BioGRID) [PMID 23402259, 35271311, 35831314]; RBM14 (BioGRID) [PMID 35271311]; RBM39 (BioGRID) [PMID 35271311].
EIF3M interacts with RBM42 (BioGRID) [PMID 35271311]; RBM8A (BioGRID) [PMID 35271311]; RECQL4 (BioGRID) [PMID 29229926]; RMND5A (BioGRID) [PMID 29911972]; RPL11 (IntAct/BioGRID) [PMID 15047060, 35271311]; RPL18 (IntAct) [PMID 15047060]; RPL19 (BioGRID) [PMID 35271311]; RPL22 (IntAct) [PMID 15047060]; RPL4 (BioGRID) [PMID 35271311]; RPL5 (BioGRID/HPRD) [PMID 16263121, 35271311]; RPL7 (IntAct/HPRD) [PMID 15047060, 16263121]; RPL7A (IntAct) [PMID 15047060]; RPLP0 (IntAct/HPRD) [PMID 15047060, 16263121]; RPLP1 (IntAct) [PMID 15047060]; RPN1 (IntAct/BioGRID) [PMID 26344197, 28877994]; RPRD1B (IntAct) [PMID 28877994]; RPS10 (IntAct) [PMID 15047060]; RPS11 (BioGRID) [PMID 35271311]; RPS12 (IntAct) [PMID 15047060]; RPS13 (IntAct) [PMID 15047060]; RPS16 (BioGRID) [PMID 35271311]; RPS18 (IntAct) [PMID 15047060]; RPS19 (IntAct) [PMID 15047060]; RPS24 (IntAct) [PMID 15047060]; RPS3A (IntAct/HPRD) [PMID 15047060, 16263121].
EIF3M interacts with RPS4X (IntAct/HPRD) [PMID 15047060, 16263121]; RPS6 (HPRD) [PMID 16263121]; RPS7 (IntAct) [PMID 15047060]; RPS8 (IntAct) [PMID 15047060]; RPS9 (IntAct) [PMID 15047060]; RPSA (IntAct/HPRD) [PMID 15047060, 16263121, 28877994]; RRBP1 (IntAct) [PMID 28877994]; RSPRY1 (IntAct) [PMID 28877994]; SAFB (IntAct) [PMID 28877994]; SART3 (BioGRID) [PMID 35831314]; SBDS (BioGRID) [PMID 35271311]; SCYL1 (IntAct/BioGRID) [PMID 32707033]; SDC4 (IntAct) [PMID 28877994]; SEC13 (IntAct) [PMID 28877994]; SEC23A (IntAct) [PMID 28877994]; SEC23B (IntAct) [PMID 28877994]; SEC24C (IntAct) [PMID 28877994]; SEH1L (IntAct) [PMID 28877994]; SEMA7A (IntAct) [PMID 28877994]; SEPHS1 (IntAct) [PMID 28877994]; SEPTIN2 (IntAct) [PMID 28877994]; SEPTIN7 (IntAct) [PMID 28877994]; SERF2 (HPRD) [PMID 16263121]; SERPINH1 (IntAct) [PMID 28877994]; SET (IntAct) [PMID 28877994].
EIF3M interacts with SETD1A (IntAct) [PMID 28877994]; SF1 (IntAct) [PMID 28877994]; SFPQ (IntAct) [PMID 28877994]; SGF29 (IntAct) [PMID 28877994]; SGTA (IntAct) [PMID 28877994]; SH3GL1 (IntAct) [PMID 28877994]; SH3KBP1 (IntAct) [PMID 28877994]; SHKBP1 (IntAct) [PMID 28877994]; SIPA1L3 (IntAct) [PMID 28877994]; SLBP (IntAct) [PMID 28877994]; SLFN11 (BioGRID) [PMID 33863777]; SMN1 (IntAct) [PMID 28877994]; SMN2 (IntAct) [PMID 28877994]; SMTN (IntAct) [PMID 28877994]; SNRNP70 (IntAct) [PMID 28877994]; SNW1 (IntAct) [PMID 28877994]; SNX27 (BioGRID) [PMID 34315543]; SNX9 (IntAct) [PMID 28877994]; SORBS1 (IntAct) [PMID 28877994]; SORBS2 (IntAct) [PMID 28877994]; SPINT1 (IntAct) [PMID 28877994]; SPTAN1 (IntAct/HPRD) [PMID 16263121, 28877994]; SPTBN1 (IntAct) [PMID 28877994]; SQSTM1 (IntAct) [PMID 28877994]; SRC (IntAct) [PMID 28877994].
EIF3M interacts with SRP14 (BioGRID) [PMID 35271311]; SRP19 (BioGRID) [PMID 35271311]; SRP68 (BioGRID) [PMID 35271311]; SRP72 (BioGRID) [PMID 35271311]; SRP9 (BioGRID) [PMID 35271311]; SRPK1 (IntAct/BioGRID) [PMID 23602568]; SRRM2 (IntAct) [PMID 28877994]; SRRT (IntAct) [PMID 28877994]; SSB (BioGRID) [PMID 35271311]; SSR1 (IntAct) [PMID 28877994]; SSRP1 (IntAct/BioGRID) [PMID 15047060, 35271311]; STOML2 (IntAct) [PMID 28877994]; STON2 (IntAct) [PMID 28877994]; TADA2A (BioGRID) [PMID 20508642]; TBC1D22A (IntAct) [PMID 23572552]; TCP1 (HPRD) [PMID 16263121]; TENT5C (BioGRID) [PMID 32963011]; TGFBR2 (BioGRID) [PMID 28443643]; TIPARP (BioGRID) [PMID 35439318]; TNIK (IntAct) [PMID 17353931]; TNPO1 (IntAct) [PMID 15047060]; TOP2A (BioGRID) [PMID 35271311]; TP53 (BioGRID) [PMID 29653964]; TPM3 (HPRD) [PMID 16263121]; TPT1 (IntAct) [PMID 27607350].
EIF3M interacts with TRAF6 (IntAct) [PMID 17353931]; TRIM25 (BioGRID) [PMID 29117863]; TRIM67 (BioGRID) [PMID 36215168]; TRIML2 (IntAct/BioGRID) [PMID 32296183]; TUBA1A (IntAct) [PMID 15047060]; TUBB (IntAct) [PMID 15047060]; UBA1 (HPRD) [PMID 16263121]; UBB (IntAct) [PMID 15047060]; UBE2N (IntAct/BioGRID) [PMID 27173435]; UBQLN1 (BioGRID) [PMID 33277362]; USP14 (BioGRID) [PMID 30425250]; USP34 (IntAct/BioGRID) [PMID 26186194, 28514442, 33961781]; VDAC1 (IntAct) [PMID 15047060]; VDAC2 (IntAct) [PMID 15047060]; VDAC3 (IntAct) [PMID 15047060]; VIM (IntAct) [PMID 15047060]; VIRMA (BioGRID) [PMID 29507755]; WASHC4 (BioGRID) [PMID 35831314]; WDR5 (BioGRID) [PMID 33022573]; WWP2 (BioGRID) [PMID 31048545]; XPO1 (HPRD) [PMID 16263121]; YBX1 (IntAct) [PMID 15047060]; ZDHHC5 (IntAct) [PMID 31402609]; ZFP36L2 (BioGRID) [PMID 29449217]; ZMYND10 (IntAct/BioGRID) [PMID 32296183].
EIF3M interacts with ZNF598 (BioGRID) [PMID 28685749]; ZNF783 (IntAct/BioGRID) [PMID 32296183]; ZRANB1 (BioGRID) [PMID 35944360].
EIF3M is in a complex with EIF3A (IntAct/CORUM) [PMID 14681455, 16920360, 17322308]; EIF3B (IntAct/CORUM) [PMID 14681455, 16920360, 17322308]; EIF3C (IntAct/CORUM) [PMID 14681455, 16920360, 17322308]; EIF3D (IntAct/CORUM) [PMID 14681455, 16920360, 17322308]; EIF3E (IntAct/CORUM) [PMID 14681455, 16920360, 17322308]; EIF3F (IntAct/CORUM) [PMID 14681455, 16920360, 17322308]; EIF3G (IntAct/CORUM) [PMID 14681455, 16920360, 17322308]; EIF3H (IntAct/CORUM) [PMID 14681455, 16920360, 17322308]; EIF3I (IntAct/CORUM) [PMID 14681455, 16920360, 17322308]; EIF3J (IntAct/CORUM) [PMID 14681455, 16920360, 17322308]; EIF3K (IntAct/CORUM) [PMID 14681455, 16920360, 17322308]; EIF3L (IntAct/CORUM) [PMID 14681455, 16920360, 17322308].